Relations of Homo sapiens EPB41L3 in MSigDB transcription factor motif sets, through Pathway Commons

EPB41L3 has its expression controlled by ATP12A; CBFA2T2; CBFA2T3; FOXJ1; GATA6; MAX; MYC; NR3C1; PAX2; RUNX1; VSX1; ZHX2.